# endocytic vesicle

Organism: Canis lupus familiaris
Source: Gene Ontology annotations
Aspect: cellular component
Evidence codes: IBA biological aspect of ancestor; IEA electronic annotation; ISS sequence or structural similarity

A membrane-bounded intracellular vesicle formed by invagination of the plasma membrane around an extracellular substance. Endocytic vesicles fuse with early endosomes to deliver the cargo for further sorting.

Genes annotated directly (4):
- LPAR2 (lysophosphatidic acid receptor 2): colocalizes with, IEA
- LPAR1 (lysophosphatidic acid receptor 1): colocalizes with, IEA
- RAB13 (RAB13, member RAS oncogene family): located in, ISS
- RALA (RAS like proto-oncogene A): colocalizes with, IEA

Genes annotated directly: located in, IEA (24):
FFAR4, RABGEF1, DYSF, ECPAS, AMOT, STAM2, CUBN, PLD1, PLEKHG5, EHD2, AVPR1A, ARRB2, KIF5B, ABCA1, APOA1, LRP2, VAMP4, RAB17, RIN2, PIK3C2B, OCLN, AVPR2, EGFR, SPHK1

Genes annotated directly: is active in, IBA | located in, IEA (17):
- AMN (amnion associated transmembrane protein)
- EHD1 (EH domain containing 1)
- EHD3 (EH domain containing 3)
- EHD4 (EH domain containing 4)
- GAPVD1 (GTPase activating protein and VPS9 domains 1)
- HEATR5A (HEAT repeat containing 5A)
- HEATR5B (HEAT repeat containing 5B)
- MYO6 (myosin VI)
- RAB11FIP3 (RAB11 family interacting protein 3)
- RAB11FIP4 (RAB11 family interacting protein 4)
- RAB5A (RAB5A, member RAS oncogene family)
- RAB5C (RAB5C, member RAS oncogene family)
- RABEP1 (rabaptin, RAB GTPase binding effector protein 1)
- RIN1 (Ras and Rab interactor 1)
- RIN3 (Ras and Rab interactor 3)
- RINL (Ras and Rab interactor like)
- VPS9D1 (VPS9 domain containing 1)

Genes annotated directly: is active in, IBA (4):
RAB20, RAB24, RAPGEF2, RAPGEF6

Further genes annotated to more specific terms (96):
RAB11B, PLD4, STX4, RILP, ATG14, RAB31, AMBRA1, STXBP4, OCRL, CSF3R, RAB23, MTOR, LRRK2, AP2A1, TLR7, CORO1A, FMNL1, DLA88, RAB43, SLC11A1, SLC48A1, RAB35, LOC119876868, RAB9B, LMBRD1,
SLAMF1, SYK, RAB10, RAB22A, APPL2, HVCN1, TLR9, TAPBP, RAB29, PIP4P2, RAB7B, CTSS, NOD2, UVRAG, VAMP7, SCARB2, STX12, APPL1, ANXA3, DLA-79, MYO1E, STX8, TCIRG1, TLR2, A0A8I3PRT5,
RAB7A, SYT11, TBC1D5, RAB8B, SLC9A9, UNC93B1, ZYX, RAB11FIP5, RAB9A, CDC42EP2, RAB11A, STXBP3, RAB38, A0A8I3RZ11, PIKFYVE, QTRT1, RAB39A, AP2M1, RAB32, CLTC, TLR8, AP2A2, SLC15A2, STON1, INPP5B,
INPP5F, RAB8A, SYT7, ZDHHC5, PIK3C3, SRGAP2, VPS26B, RAB34, CLTCL1, P18466, NOD1, STXBP2, CSF3, MPO, AP2B1, LAMP1, PIP4P1, SLC18A3, RAB14, A0A8I3NRG2, DLA-12

Identifier: GO:0030139
Synonyms: endocytotic transport vesicle; endocytotic vesicle
Parent terms: is a cytoplasmic vesicle
Child terms with annotated genes: endocytic vesicle membrane (58); clathrin-coated endocytic vesicle (13); phagocytic vesicle (85); endocytic vesicle lumen (1)
